# Threatened Abortion

Organism: Rattus norvegicus
Source: Rat Genome Database disease ontology annotations
Evidence codes: ISO sequence orthology

UTERINE BLEEDING from a GESTATION of less than 20 weeks without any CERVICAL DILATATION. It is characterized by vaginal bleeding, lower back discomfort, or midline pelvic cramping and a risk factor for MISCARRIAGE.

Genes annotated directly (1):
- Pibf1 (progesterone immunomodulatory binding factor 1): ISO from CTD PMID:15760377

Identifier: DOID:9004410
Synonyms: Threatened Abortions
Parent terms: is a Spontaneous Abortions
